Gene list: NCI-H1693
Species: Homo sapiens
Database: Enrichr library DepMap WG CRISPR Screens Broad CellLines 2019
Set type: genes whose CRISPR knockout reduces the fitness of a cancer cell line
Resource: https://depmap.org/

Genes (322):
AAAS, ABCB10, ACOX1, ACSL3, ADAR, ADNP, AGFG2, ANKRD11, ANKS6, AP1G1, ARHGAP12, ARHGEF7, ARID3A, ARMC6, ATG2A, ATP5PB, ATP6V0D1, B3GNT3, BAMBI, BAZ1B, BECN1, BET1, BHLHA15, BRD8, C10orf126,
C17orf58, C19orf38, C19orf67, C3orf38, CA5A, CAMLG, CAMSAP2, CAND1, CASTOR3P, CBFB, CBLN1, CCDC107, CCDC137, CCDC144NL, CCDC78, CCL26, CDC42SE1, CDH1, CDK4, CERCAM, CHCHD3, CHLSN, CIT, CLCC1, CLPS,
CMIP, CNEP1R1, COG5, COG6, COG7, COQ5, COQ7, COX6A1, CPAMD8, CS, CSDE1, CTAGE9, CTDNEP1, CTDSP2, CTU1, CWC25, CYB561D2, CYB5R4, DARS2, DDA1, DDN, DDX19B, DHX29, DHX38, DIAPH3,
DIPK1A, DNAJA1, DNAJB6, DNM1, DNMT1, DPF2, DPPA5, DUSP10, ECT2L, EFR3A, EGLN2, EIPR1, ELOF1, ELP4, EP300, EPC1, FANCF, FBN3, FDX2, FIMP1, FOXL2, FRG1, FSAF1, FUBP1, GIGYF1,
GJD4, GOLGA1, GOLGA8N, GON4L, GTF2F1, GTF2I, GTF2IRD2, GTF3C3, GTPBP10, H2BC18, HAPLN4, HAX1, HEATR3, HNRNPA2B1, HSD17B4, IFT22, IHO1, IL31, ILK, IPPK, ITGAV, ITGB1, JCAD, JTB, KIF20A,
KLF5, KMT2D, KMT5A, KRTAP9-4, KRTDAP, KXD1, LAMTOR1, LENG1, LGALS9B, LIMS1, LIN54, LMNB1, LRCH4, LRWD1, LTAP1, LTBP3, LURAP1, LYRM2, LYZL1, MAP1LC3B, MAP2K2, MCM10, MEN1, METTL23, MMAB,
MON2, MRPL23, MRPL51, MTRF1L, MTRNR2L6, MYB, NAA30, NDUFA5, NDUFAF7, NDUFB2, NDUFB7, NDUFB9, NDUFS1, NDUFS3, NDUFS8, NME5, NPIPA5, NPIPB6, NRP1, NSMCE4A, NSUN4, NUFIP1, NUP188, NUP58, NXT1,
OBP2A, OGFR, OR2A4, OR4A47, OR4D9, OR7G2, PABIR1, PAGR1, PALB2, PARD3, PARD6B, PARN, PARVA, PAXIP1, PCDHA4, PCNP, PCNX3, PCYT2, PDE12, PDK2, PEX1, PEX10, PEX26, PEX5, PEX6,
PEX7, PFDN4, PGPEP1, PI4KB, PLEKHN1, PLGLB2, PNISR, POLR1G, PON1, PRAMEF17, PRODH, PRODH2, PSAT1, PSG8, PSMD9, PTAR1, PTCD1, PTDSS1, PTMA, PXN, RAB18, RAB1B, RANBP3, RASA4, RBM15,
RBM33, RBM5, RBX1, RFK, RFWD3, RHEB, RITA1, RMND1, RNASEH2A, RNF123, RPUSD3, RPUSD4, RRAGA, RRAGD, SCAF4, SCARB1, SCYL1, SDHAF1, SECISBP2, SEPHS1, SH3RF2, SIVA1, SLC16A5, SLC26A8, SLC39A10,
SLC3A2, SLC4A5, SMARCA2, SNRPA, SPACDR, SPDYE1, SPDYE2, SPTSSA, SREBF1, SUGP2, TAF3, TAF4, TAF6L, TAMALIN, TBC1D23, TBP, TEAD3, TFB1M, TMED10, TMEM209, TMEM242, TREML2, TRIM49C, TRIM50, TRIP6,
TRIR, TRIT1, TRMT10C, TRMT6, TSSK4, TWF1, TYW1, UBE2C, UBE2D2, USE1, USH1G, USP1, VDAC1, VKORC1L1, VPS37B, VPS45, VPS52, VPS53, VPS54, WDR48, WDR59, WDR83, WDR86, WWTR1, XPR1,
XYLT2, YAP1, YJEFN3, YME1L1, YWHAG, YWHAZ, ZC3H11A, ZC3H13, ZC3H3, ZC3H7A, ZC3HC1, ZEB1, ZNF133, ZNF24, ZNF335, ZNF383, ZNF469, ZNF593, ZNF622, ZNF629, ZNF658, ZNF714
